Marinesco-Sjogren syndrome
Homo sapiens, DisGeNET, all sources

UMLS: C0024814
Class: Disease or Syndrome

Score 0.3 or more (2):
- SIL1 (SIL1 nucleotide exchange factor)
- INPP5K (inositol polyphosphate-5-phosphatase K)

Score 0.1 to 0.3 (3):
- BRAF (B-Raf proto-oncogene, serine/threonine kinase)
- MLH1 (mutL homolog 1)
- MSH2 (mutS homolog 2)

Score below 0.1, mostly text-mined (128):
- KRAS (KRas proto-oncogene, GTPase)
- TP53 (tumor protein p53)
- APC (APC regulator of Wnt signaling pathway)
- CTNNB1 (catenin beta 1)
- MGMT (O-6-methylguanine-DNA methyltransferase)
- VEGFA (vascular endothelial growth factor A)
- CD274 (CD274 molecule)
- CDKN2A (cyclin dependent kinase inhibitor 2A)
- MSH6 (mutS homolog 6)
- HSPA5 (heat shock protein family A (Hsp70) member 5)
- MRC1 (mannose receptor C-type 1)
- KRT20 (keratin 20)
- GATM (glycine amidinotransferase)
- CTLA4 (cytotoxic T-lymphocyte associated protein 4)
- FGF2 (fibroblast growth factor 2)
- HSPA4 (heat shock protein family A (Hsp70) member 4)
- IFNG (interferon gamma)
- NFIX (nuclear factor I X)
- PIK3CA (phosphatidylinositol-4,5-bisphosphate 3-kinase catalytic subunit alpha)
- PMS2 (PMS1 homolog 2, mismatch repair system component)
- POLE (DNA polymerase epsilon, catalytic subunit)
- TGFBR2 (transforming growth factor beta receptor 2)
- EIF2AK3 (eukaryotic translation initiation factor 2 alpha kinase 3)
- CARD11 (caspase recruitment domain family member 11)
- LIAT1 (ligand of ATE1)
- ACVR2A (activin A receptor type 2A)
- PARP1 (poly(ADP-ribose) polymerase 1)
- ALK (ALK receptor tyrosine kinase)
- BAX (BCL2 associated X, apoptosis regulator)
- RUNX3 (RUNX family transcription factor 3)
- CD8A (CD8 subunit alpha)
- CD14 (CD14 molecule)
- MS4A1 (membrane spanning 4-domains A1)
- CD86 (CD86 molecule)
- CD40LG (CD40 ligand)
- CEACAM5 (CEA cell adhesion molecule 5)
- CEBPA (CCAAT enhancer binding protein alpha)
- COL11A2 (collagen type XI alpha 2 chain)
- MAP3K8 (mitogen-activated protein kinase kinase kinase 8)
- CSF1R (colony stimulating factor 1 receptor)
- CSNK2A1 (casein kinase 2 alpha 1)
- CTNND2 (catenin delta 2)
- CYLD (CYLD lysine 63 deubiquitinase)
- DCC (DCC netrin 1 receptor)
- DPYD (dihydropyrimidine dehydrogenase)
- DUSP4 (dual specificity phosphatase 4)
- EGFR (epidermal growth factor receptor)
- EPHB2 (EPH receptor B2)
- FASN (fatty acid synthase)
- FRZB (frizzled related protein)
- GATA3 (GATA binding protein 3)
- HRAS (HRas proto-oncogene, GTPase)
- HTC2 (hypertrichosis 2 (generalized, congenital))
- IDH2 (isocitrate dehydrogenase (NADP(+)) 2)
- IFI27 (interferon alpha inducible protein 27)
- IL1B (interleukin 1 beta)
- IL6 (interleukin 6)
- IL17A (interleukin 17A)
- JAK3 (Janus kinase 3)
- MARCKS (myristoylated alanine rich protein kinase C substrate)
- MET (MET proto-oncogene, receptor tyrosine kinase)
- MMP3 (matrix metallopeptidase 3)
- MTHFR (methylenetetrahydrofolate reductase)
- MUC2 (mucin 2, oligomeric mucus/gel-forming)
- MUC5AC (mucin 5AC, oligomeric mucus/gel-forming)
- MYC (MYC proto-oncogene, bHLH transcription factor)
- NBN (nibrin)
- PAX5 (paired box 5)
- PCNA (proliferating cell nuclear antigen)
- PECAM1 (platelet and endothelial cell adhesion molecule 1)
- PITX2 (paired like homeodomain 2)
- PML (PML nuclear body scaffold)
- PMS1 (PMS1 homolog 1, mismatch repair system component)
- DNAJC3 (DnaJ heat shock protein family (Hsp40) member C3)
- PSMD9 (proteasome 26S subunit, non-ATPase 9)
- PTEN (phosphatase and tensin homolog)
- PTGS2 (prostaglandin-endoperoxide synthase 2)
- REG1A (regenerating family member 1 alpha)
- CXCL12 (C-X-C motif chemokine ligand 12)
- SFRP1 (secreted frizzled related protein 1)
- SFRP4 (secreted frizzled related protein 4)
- TCF3 (transcription factor 3)
- TIMP1 (TIMP metallopeptidase inhibitor 1)
- TIMP2 (TIMP metallopeptidase inhibitor 2)
- TIMP3 (TIMP metallopeptidase inhibitor 3)
- TYMS (thymidylate synthetase)
- VCAM1 (vascular cell adhesion molecule 1)
- PRDM2 (PR/SET domain 2)
- PROM1 (prominin 1)
- MBD4 (methyl-CpG binding domain 4, DNA glycosylase)
- CTDP1 (CTD phosphatase 1)
- PTGES (prostaglandin E synthase)
- IFT140 (intraflagellar transport 140)
- RAMP2 (receptor activity modifying protein 2)
- ZNRD2 (zinc ribbon domain containing 2)
- DCTN6 (dynactin subunit 6)
- RAB32 (RAB32, member RAS oncogene family)
- PHB2 (prohibitin 2)
- SULF1 (sulfatase 1)
- MLH3 (mutL homolog 3)
- CNOT7 (CCR4-NOT transcription complex subunit 7)
- TMED7 (transmembrane p24 trafficking protein 7)
- WWOX (WW domain containing oxidoreductase)
- TET2 (tet methylcytosine dioxygenase 2)
- APTX (aprataxin)
- RNF43 (ring finger protein 43)
- NLRP2 (NLR family pyrin domain containing 2)
- RCC2 (regulator of chromosome condensation 2)
- COQ8A (coenzyme Q8A)
- MTUS1 (microtubule associated scaffold protein 1)
- PPP1R2C (PPP1R2 family member C)
- PDCD1LG2 (programmed cell death 1 ligand 2)
- SLCO5A1 (solute carrier organic anion transporter family member 5A1)
- TCF7L1 (transcription factor 7 like 1)
- PHF6 (PHD finger protein 6)
- RERG (RAS like estrogen regulated growth inhibitor)
- NAV3 (neuron navigator 3)
- ASXL1 (ASXL transcriptional regulator 1)
- TIGIT (T cell immunoreceptor with Ig and ITIM domains)
- TICAM2 (TIR domain containing adaptor molecule 2)
- NDUFS7 (NADH:ubiquinone oxidoreductase core subunit S7)
- MIR126 (microRNA 126)
- MIR34B (microRNA 34b)
- MIR17HG (miR-17-92a-1 cluster host gene)
- MIR20B (microRNA 20b)
- TMED7-TICAM2 (TMED7-TICAM2 readthrough)
- H3P23 (H3 histone pseudogene 23)
- H3P10 (H3 histone pseudogene 10)
